Nr5a2 (nuclear receptor subfamily 5, group A, member 2) (part 1 of 2)
Mus musculus, TFLink, small- and large-scale evidence

Targets (7577):
1600014C23Rik 1700001K19Rik 1700001O22Rik 1700010B08Rik 1700012A03Rik 1700018B08Rik 1700018F24Rik 1700020N01Rik 1700025B11Rik 1700028J19Rik 1700028K03Rik 1700067P10Rik 1700102P08Rik 1700109H08Rik 1810024B03Rik 1810049J17Rik 2010109A12Rik 2200002J24Rik 2210418O10Rik 2310057M21Rik 2410002F23Rik 2610008E11Rik 2610021A01Rik 2700049A03Rik 2810408A11Rik
2900026A02Rik 2900092C05Rik 3100002H09Rik 3425401B19Rik 4833439L19Rik 4921504E06Rik 4930438A08Rik 4930444P10Rik 4930447C04Rik 4930519G04Rik 4930519P11Rik 4930523C07Rik 4930555F03Rik 4930558K02Rik 4930564D02Rik 4931422A03Rik 4933406P04Rik 4933408J17Rik 5430402E10Rik 5730522E02Rik 5930422O12Rik 6030498E09Rik 6430548M08Rik 9130213A22Rik 9130230L23Rik
9230109A22Rik 9430015G10Rik A130057D12Rik A230052G05Rik A2m A630001G21Rik A630073D07Rik A730049H05Rik A730071L15Rik A930003A15Rik A930033H14Rik AA474408 AA986860 Aadat Aak1 Aamp Aanat Aars1 Aars2 Aatk Abat Abca1 Abca12 Abca13 Abca15
Abca3 Abca4 Abca8b Abcb1a Abcb1b Abcb4 Abcb6 Abcb8 Abcc1 Abcc10 Abcc2 Abcc3 Abcc4 Abcc5 Abcc6 Abce1 Abcf1 Abcg1 Abcg2 Abcg4 Abcg5 Abcg8 Abhd10 Abhd11 Abhd13
Abhd15 Abhd17a Abhd3 Abhd8 Abi2 Abi3 Abitram Abl1 Ablim1 Ablim2 Abr Abraxas1 Abtb1 Abtb3 Acaa1a Acaa2 Acaca Acacb Acad11 Acad12 Acad8 Acadm Acan Acap1 Acat1
Acbd5 Accsl Acin1 Ackr3 Ackr4 Acly Acmsd Acnat1 Aco1 Aco2 Acot10 Acot11 Acot12 Acot2 Acot4 Acot7 Acot8 Acot9 Acox1 Acox3 Acp2 Acp3 Acp5 Acp6 Acrbp
Acsf2 Acsf3 Acsl1 Acsl6 Acsm1 Acss1 Actg1 Actl6a Actl7b Actr10 Actr1a Actr1b Actr2 Actr8 Acvr1b Acvr1c Acvr2b Acvrl1 Acy1 Acyp1 Acyp2 Adad1 Adam11 Adam12 Adam17
Adam19 Adam20 Adam22 Adam32 Adam33 Adam6a Adam9 Adamts1 Adamts10 Adamts17 Adamts3 Adamts4 Adamts5 Adamts6 Adamts8 Adamts9 Adamtsl1 Adamtsl4 Adamtsl5 Adap1 Adar Adarb2 Adcy1 Adcy3 Adcy7
Adcy9 Adcyap1r1 Add1 Adgra2 Adgra3 Adgrb1 Adgrb2 Adgrb3 Adgre5 Adgrg5 Adgrg6 Adgrg7 Adgrl3 Adgrv1 Adhfe1 Adipor1 Adipor2 Adora1 Adpgk Adprm Adra1d Adra2c Adtrp Aebp1 Aebp2
AF366264 Afap1 Afap1l1 Afap1l2 Aff1 Aff2 Aff4 Afg1l Afg3l1 Afmid Aftph Agap1 Agbl1 Agbl3 Agbl4 Agbl5 Agfg1 Agfg2 Ago3 Agpat1 Agpat2 Agpat3 Agpat4 Agpat5 Agps
Agr3 Agrp Agt Agtpbp1 Agtr1a Agtr1b Agtrap Ahctf1 Ahcyl1 Ahcyl2 Ahdc1 Ahi1 Ahnak Ahnak2 Ahsa2 Aida Aif1l Aifm2 Aifm3 Aig1 Aim2 Aimp1 Aimp2 Ajm1 Ajuba
Ak1 Ak2 Ak4 Ak7 Ak8 Akain1 Akap1 Akap10 Akap12 Akap13 Akap5 Akap7 Akap8 Akr1a1 Akr1b7 Akr1c13 Akr1c14 Akr1d1 Akt1 Akt2 Akt3 Aktip Alad Alas1 Aldh1a2
Aldh1a3 Aldh1l1 Aldh1l2 Aldh2 Aldh3a2 Aldh3b1 Aldh6a1 Aldh8a1 Aldoa Aldoart1 Alg11 Alg13 Alg9 Alkbh1 Alkbh3 Alkbh6 Alkbh7 Alkbh8 Alox12 Alox12b Alox12e Alox5 Alpk1 Alpk3 Alpl
Als2 Als2cl Alx1 Alx3 Amacr Ambp Ambra1 Amd1 Amd2 Amer3 Amfr Amh Amhr2 Amn1 Amot Amotl2 Ampd2 Ampd3 Amph Amt Amy1 Amz2 Anapc16 Anapc4 Anapc5
Anapc7 Ang Ang2 Angpt1 Angptl2 Angptl3 Angptl4 Angptl8 Ank Ank1 Ank2 Ank3 Ankhd1 Ankib1 Ankle2 Ankmy2 Ankrd10 Ankrd12 Ankrd13a Ankrd13b Ankrd13c Ankrd16 Ankrd17 Ankrd22 Ankrd24
Ankrd26 Ankrd29 Ankrd34b Ankrd35 Ankrd39 Ankrd40 Ankrd40cl Ankrd42 Ankrd44 Ankrd45 Ankrd50 Ankrd55 Ankrd6 Ankrd9 Anks1b Anks4b Ano1 Ano10 Ano2 Ano4 Ano5 Ano6 Ano9 Anp32a Anp32b
Anp32e Anpep Anxa10 Anxa2 Anxa4 Anxa5 Anxa6 Aoc1l3 Aopep Ap1g1 Ap1g2 Ap1m1 Ap1s1 Ap1s3 Ap2m1 Ap2s1 Ap3b2 Ap3m1 Ap3s1 Ap4b1 Ap4e1 Ap4m1 Ap5s1 Apba3 Apbb1
Apbb2 Apc Aph1a Apip Aplp2 Apmap Apoa1 Apobec1 Apobec3 Apoc3 Apod Apoe Apol10a Apol7a Apon Apoo Appbp2 Appl2 Aptx Aqp12 Aqp2 Aqp3 Aqp7 Aqp8 Arap1
Arap2 Arf1 Arf2 Arf4 Arfgap2 Arfgap3 Arfgef1 Arfgef3 Arfrp1 Arg2 Arhgap1 Arhgap20 Arhgap22 Arhgap23 Arhgap26 Arhgap27 Arhgap28 Arhgap29 Arhgap32 Arhgap4 Arhgap42 Arhgap44 Arhgap45 Arhgdig Arhgef1
Arhgef10 Arhgef10l Arhgef11 Arhgef16 Arhgef19 Arhgef2 Arhgef26 Arhgef28 Arhgef38 Arhgef39 Arhgef4 Arhgef40 Arhgef7 Arid1a Arid1b Arid2 Arid3b Arid4a Arid5a Arid5b Arih1 Ark2c Ark2n Arl10 Arl14ep
Arl15 Arl2bp Arl4a Arl5b Arl5c Arl6 Arl8a Armc1 Armc2 Armc3 Armc9 Armh1 Armh4 Arnt2 Arpc1b Arpc2 Arpc4 Arpin Arrb1 Arrdc1 Arrdc2 Arrdc3 Arrdc4 Arsg Art3
Art5 Arv1 Arvcf As3mt Asah1 Asap1 Asap2 Asb13 Asb16 Asb3 Asb7 Ascc3 Asf1b Asic2 Asns Aspa Aspdh Asph Asphd1 Aspscr1 Asrgl1 Ass1 Astl Astn2 Asxl1
Asxl2 Asxl3 Atad2 Atad2b Atad3a Atad5 Atat1 Atcay Ate1 Atf1 Atf2 Atf4 Atf6 Atf7 Atf7ip2 Atg101 Atg12 Atg13 Atg14 Atg16l1 Atg16l2 Atg2a Atg4b Atg5 Atg7
Atg9b Atl2 Atoh8 Atox1 Atp10a Atp10d Atp11a Atp12a Atp13a1 Atp13a2 Atp13a4 Atp1b1 Atp2a3 Atp2b2 Atp4a Atp5f1a Atp5f1b Atp5f1c Atp5f1d Atp5mc1 Atp5mc2 Atp5mc3 Atp5me Atp5mg Atp5mj
Atp5pb Atp5pd Atp5pf Atp5po Atp6ap1l Atp6v0a2 Atp6v0a4 Atp6v0b Atp6v0c Atp6v0d1 Atp6v0e Atp6v1a Atp6v1b1 Atp6v1c1 Atp6v1c2 Atp6v1e1 Atp6v1g2 Atp8a1 Atp8a2 Atp8b2 Atp8b3 Atp8b4 Atp8b5 Atp9a Atp9b
Atraid Atrnl1 Atrx Atxn1 Atxn1l Atxn2 Atxn7l1 Atxn7l2 Atxn7l3 Atxn7l3b AU040320 AU041133 Auh Aurkaip1 Aurkb Auts2 Avl9 Avp Avpi1 AW146154 Axdnd1 Axl AY074887 Azgp1 Azin1
Azin2 B230307C23Rik B3galnt2 B3gnt7 B3gnt9 B4galnt3 B4galnt4 B4galt1 B4galt2 B4galt5 B9d1 Babam1 Babam2 Bace2 Bach1 Bach2 Bag4 Bag6 Bahcc1 Bahd1 Baiap2 Baiap2l2 Bak1 Banf1 Bard1
Barhl1 Barhl2 Barx2 Batf2 Batf3 Baz1a Baz1b Baz2a Bbc3 Bbox1 Bbs2 Bbs9 Bbx BC016579 BC024978 BC025920 BC029722 BC034090 BC049762 BC051665 Bcam Bcan Bcar3 Bcat1 Bcat2
Bccip Bche Bckdhb Bcl11a Bcl2 Bcl2l1 Bcl2l11 Bcl2l12 Bcl2l14 Bcl3 Bcl7b Bcl7c Bcl9 Bclaf1 Bcr Bcs1l Bdh1 Bdh2 Bdnf Bean1 Bend3 Bend7 Best1 Bfsp1 Bhlha15
Bhmt Bicral Birc2 Birc6 Birc7 Bivm Blm Blmh Blnk Bloc1s1 Bltp1 Bltp3a Blvra Blzf1 Bmal1 Bmf Bmp2 Bmp2k Bmp5 Bmp7 Bmper Bmpr1b Bmpr2 Bnc2 Bnip1
Bnip2 Bnip3 Bnipl Bok Bola1 Bola3 Boll Borcs5 Bphl Bpnt2 Brap Brca1 Brca2 Brd2 Brd4 Brd7 Bri3bp Brinp1 Brinp2 Brip1 Brk1 Brme1 Brms1 Brms1l Brox
Brpf1 Brpf3 Brsk1 Brwd1 Bscl2 Bsdc1 Bsg Bsn Bsnd Bspry Btbd16 Btbd18 Btbd19 Btbd3 Btbd8 Btc Btf3l4 Btg1 Btg2 Btg3 Btla Btn2a2 Btnl10 Btnl9 Btrc
Bub1 Bud23 Bysl Bzw1 C130032M10Rik C130073F10Rik C1qbp C1ql4 C1qtnf3 C1qtnf4 C1qtnf9 C2cd2 C2cd3 C2cd4c C2cd5 C3 C4b C7 C8g Ca1 Ca13 Ca14 Ca2 Ca3 Ca5a
Ca7 Ca8 Ca9 Caap1 Cab39 Cabcoco1 Cables2 Cabp1 Cabyr Cacna1a Cacna1d Cacna1e Cacna1h Cacna2d1 Cacna2d2 Cacna2d3 Cacna2d4 Cacnb1 Cacnb2 Cacnb3 Cacnb4 Cacng3 Cacul1 Cad Cadm2
Cadps Cadps2 Cage1 Calcoco2 Calcr Calcrl Calm1 Calm2 Calm3 Calml3 Caln1 Calr Calr3 Calr4 Calu Camk1 Camk1d Camk2b Camk2d Camk2g Camk2n1 Camkk1 Camkk2 Camkmt Caml
Camsap1 Camta1 Cand1 Canx Cap2 Capn1 Capn10 Capn11 Capn3 Capn5 Capns1 Caprin1 Capsl Capza2 Capzb Card11 Card14 Carhsp1 Carinh Carmil1 Carmil3 Cars2 Cartpt Casc3 Casd1
Cask Caskin1 Caskin2 Casp16 Casp2 Casp6 Casp7 Casp9 Casr Cass4 Castor1 Castor2 Casz1 Cat Catsper1 Catsper2 Catspere2 Catsperg1 Cav2 Cav3 Cavin2 Cavin3 Cavin4 Cbarp Cbfa2t2
Cbfa2t3 Cbfb Cbln1 Cbln2 Cbr3 Cbs Cbx1 Cbx7 Cc2d1a Cc2d1b Cc2d2a Ccar1 Ccbe1 Ccdc107 Ccdc110 Ccdc122 Ccdc124 Ccdc125 Ccdc127 Ccdc13 Ccdc134 Ccdc136 Ccdc137 Ccdc138 Ccdc146
Ccdc157 Ccdc160 Ccdc162 Ccdc170 Ccdc171 Ccdc178 Ccdc18 Ccdc180 Ccdc186 Ccdc191 Ccdc24 Ccdc28b Ccdc3 Ccdc34 Ccdc38 Ccdc39 Ccdc40 Ccdc47 Ccdc50 Ccdc57 Ccdc6 Ccdc60 Ccdc61 Ccdc63 Ccdc66
Ccdc68 Ccdc71 Ccdc73 Ccdc74a Ccdc8 Ccdc81 Ccdc85a Ccdc85b Ccdc86 Ccdc88a Ccdc88b Ccdc88c Ccdc91 Ccdc92b Ccdc93 Ccl20 Ccl25 Ccl4 Ccl9 Ccm2 Ccm2l Ccn2 Ccn4 Ccna1 Ccnb2
Ccnd1 Ccnd2 Ccnd3 Ccndbp1 Ccne1 Ccne2 Ccnf Ccnh Ccni Ccnjl Ccnk Ccnl1 Ccnl2 Ccnt2 Ccnyl1 Ccp110 Ccr6 Ccr8 Ccsap Ccser1 Ccser2 Cct2 Ccz1 Cd109 Cd151
Cd164 Cd164l2 Cd180 Cd1d1 Cd2 Cd200r1l Cd22 Cd244a Cd27 Cd28 Cd2ap Cd2bp2 Cd300c Cd302 Cd320 Cd37 Cd55 Cd55b Cd59b Cd6 Cd63 Cd68 Cd79a Cd79b Cd80
Cd82 Cd83 Cd9 Cd93 Cd99l2 Cdc123 Cdc14a Cdc20 Cdc23 Cdc25a Cdc37 Cdc42bpa Cdc42bpg Cdc42ep2 Cdc42ep3 Cdc42ep4 Cdc73 Cdca3 Cdca7 Cdcp1 Cdh1 Cdh10 Cdh13 Cdh18 Cdh19
Cdh2 Cdh20 Cdh23 Cdh3 Cdh5 Cdh6 Cdh7 Cdh8 Cdk1 Cdk11b Cdk12 Cdk13 Cdk14 Cdk15 Cdk16 Cdk2ap1 Cdk2ap2 Cdk4 Cdk5r1 Cdk5rap1 Cdk5rap3 Cdk6 Cdk9 Cdkl2 Cdkl3
Cdkn1a Cdkn1b Cdnf Cdr2l Cdt1 Cdv3 Cdx1 Cdyl2 Ceacam11 Ceacam12 Ceacam13 Ceacam20 Cebpz Cebpzos Cel Cela1 Cela2a Cela3a Cela3b Celf1 Celf2 Celf5 Celf6 Celsr3 Cemip
Cemip2 Cend1 Cenpe Cenpn Cenpp Cenpq Cenpt Cenpu Cenpw Cep112 Cep120 Cep128 Cep131 Cep135 Cep170 Cep20 Cep41 Cep43 Cep44 Cep57 Cep57l1 Cep70 Cep72 Cep83 Cep85
Cep85l Cep89 Cept1 Cerk Cerkl Cers1 Cers2 Cers6 Ces1d Cfap126 Cfap157 Cfap161 Cfap20 Cfap206 Cfap20dc Cfap221 Cfap251 Cfap263 Cfap299 Cfap44 Cfap45 Cfap46 Cfap53 Cfap74 Cfap77
Cfap97d1 Cfap97d2 Cfb Cfhr4 Cfl2 Cflar Cga Cgnl1 Cgrrf1 Chad Chaf1a Chaf1b Chchd1 Chchd2 Chd2 Chd3 Chd5 Chd6 Chd9 Chek1 Chic2 Chit1 Chka Chl1 Chmp1a
Chmp4b Chn1 Chodl Chordc1 Chp1 Chp2 Chpf2 Chrdl1 Chrm3 Chrna4 Chrna5 Chrna9 Chrnb2 Chrnb3 Chst11 Chst13 Chst15 Chst3 Chtf18 Chtop Chuk Ciao2b Ciao3 Ciapin1 Ciart
Cib1 Cib4 Cibar1 Cic Ciita Cilk1 Cilp Cinp Cip2a Cipc Cirbp Cirsr Cit Cited1 Cited2 Ciz1 Ckap5 Ckb Ckmt1 Clasp1 Clca1 Clca3a1 Clcf1 Clcn2 Clcn3
Clcnka Cldn12 Cldn16 Cldn23 Cldn3 Cldn34b4 Cldn34c1 Cldn7 Cldn8 Cldn9 Clec12a Clec12b Clec16a Clec2d Clec4a1 Clic5 Clk1 Clk4 Clmn Clmp Cln3 Cln8 Clnk Clns1a Clock
Clptm1l Clpx Clrn1 Clspn Clstn2 Clstn3 Clta Cltb Clu Cluh Clvs2 Cmas Cmc1 Cmklr1 Cmpk1 Cmtm1 Cmtr1 Cmya5 CN725425 Cnbd1 Cnbd2 Cndp2 Cnep1r1 Cnih3 Cnksr3
Cnn3 Cnnm3 Cnnm4 Cnot11 Cnot12 Cnot6l Cnot8 Cnot9 Cnp Cnpy1 Cnpy3 Cnr1 Cnr2 Cntln Cntn4 Cntn5 Cntn6 Cntnap2 Cntnap4 Cntnap5a Cntnap5c Coa7 Cobl Cobll1 Cog1
Cog2 Cog4 Cog6 Coil Col11a1 Col13a1 Col16a1 Col18a1 Col20a1 Col22a1 Col23a1 Col25a1 Col27a1 Col2a1 Col4a3 Col4a4 Col5a1 Col5a2 Col5a3 Col7a1 Colgalt1 Commd3 Commd5 Commd9 Comt
Comtd1 Cop1 Copa Copb1 Copg1 Cops6 Cops7a Cops7b Cops9 Copz1 Coq10a Coq10b Coq2 Coq4 Coq8a Coq9 Coro1a Coro1b Coro1c Coro2a Coro2b Coro7 Cox10 Cox17 Cox18
Cox19 Cox20 Cox4i1 Cox5a Cox6a1 Cox6a2 Cox6b1 Cox6c Cox7a1 Cox7c Cox8a Coxfa4 Cpa1 Cpa2 Cpa6 Cpb1 Cpe Cpeb2 Cpeb3 Cpeb4 Cped1 Cplane1 Cplx1 Cplx3 Cpn2
Cpne1 Cpne2 Cpne8 Cpne9 Cpox Cpped1 Cpq Cps1 Cpsf1 Cpsf2 Cpsf4l Cpt1c Cpxm2 Cracd Cracr2b Cradd Crat Crb1 Crb3 Creb1 Creb3l4 Creb5 Crebl2 Crebzf Creg1
Crem Crh Crim1 Crip1 Crip2 Cript Cripto Crispld1 Crispld2 Crlf1 Crlf3 Crmp1 Crnn Crot Crppa Crxos Cry2 Cryab Cryba2 Crybb1 Crybg1 Crybg2 Cryga Cryge Crygn
Crygs Crym Cs Csdc2 Csf1 Csf3r Csgalnact1 Csk Csl Csmd1 Csmd3 Csnk1a1 Csnk1d Csnk1e Csnk1g1 Csnk2a2ip Cspg4 Cspp1 Csrnp1 Csrnp3 Csrp1 Cstb Cstdc1 Cstdc2 Cstf3
Ct47 Ctbp2 Ctbs Ctcf Ctdp1 Ctdsp1 Ctdsp2 Ctdspl Cthrc1 Ctla2b Ctnna2 Ctnna3 Ctnnb1 Ctnnbl1 Ctnnd2 Ctps2 Ctr9 Ctrb1 Ctrc Ctrl Cts7 Cts8 Ctsa Ctsc Ctsd
Ctse Ctsf Ctsk Ctsl Cttn Cttnbp2nl Ctu1 Cuedc2 Cul3 Cul4b Cul9 Cutc Cux1 Cux2 Cuzd1 Cwc22 Cwc25 Cwc27 Cwf19l1 Cwh43 Cx3cr1 Cxadr Cxcl11 Cxcl12 Cxcl14
Cxcl15 Cyb561 Cyb561a3 Cyb5b Cyb5r3 Cyb5rl Cybb Cycs Cyfip1 Cyhr1 Cylc2 Cyp11a1 Cyp17a1 Cyp19a1 Cyp1b1 Cyp20a1 Cyp24a1 Cyp26b1 Cyp27a1 Cyp2a12 Cyp2b9 Cyp2c68 Cyp2d22 Cyp2f2 Cyp2j5
Cyp2j6 Cyp2j9 Cyp2s1 Cyp2u1 Cyp3a13 Cyp46a1 Cyp4f13 Cyp4f14 Cyp4f15 Cyp4f16 Cyp4f17 Cyp4f40 Cyp4v3 Cyp51 Cyp7a1 Cyp7b1 Cyp8b1 Cypt1 Cyrib Cys1 Cysltr2 Cyth1 Cyth2 Cyth3 Cytip
D17H6S53E D3Ertd751e D5Ertd579e D630039A03Rik D7Ertd443e D8Ertd738e D930048N14Rik Dab1 Dab2 Dab2ip Dact1 Dact3 Dap Dap3 Dapk2 Dapk3 Dapp1 Daxx Dazap1 Dbf4 Dbi Dbil5 Dbnl Dbp Dbt
Dcaf11 Dcaf15 Dcaf17 Dcaf5 Dcakd Dcbld1 Dcc Dcdc2b Dck Dclk2 Dclk3 Dclre1a Dclre1b Dclre1c Dcph1 Dcps Dcst1 Dctd Dctn4 Dctn6 Dcun1d1 Dcun1d3 Dcun1d4 Dcun1d5 Ddah2
Ddc Ddhd1 Ddhd2 Ddit4 Ddit4l Ddo Ddr2 Ddrgk1 Ddt Ddx11 Ddx19b Ddx20 Ddx24 Ddx31 Ddx42 Ddx47 Ddx49 Ddx50 Ddx51 Ddx54 Ddx55 Ddx59 Ddx60 Decr1 Dedd
Dedd2 Def6 Def8 Defa24 Defb1 Defb28 Defb36 Defb42 Defb45 Degs1 Dennd10 Dennd11 Dennd1a Dennd1b Dennd2b Dennd2c Dennd2d Dennd3 Dennd4a Dennd4b Dennd4c Dennd5a Dennd5b Depdc5 Depdc7
Depp1 Deptor Des Desi1 Desi2 Dffb Dgat1 Dgcr2 Dgcr6 Dgcr8 Dgkb Dgke Dgkk Dgkz Dglucy Dhcr24 Dhcr7 Dhodh Dhps Dhrs1 Dhrs11 Dhrs13 Dhrs3 Dhrs7 Dhx30
Dhx32 Dhx33 Dhx34 Dhx35 Dhx37 Dhx38 Dhx40 Dhx8 Diablo Diaph1 Dido1 Dimt1 Dio3 Dip2b Dip2c Dipk1a Dipk2a Dis3 Dis3l Dis3l2 Disc1 Disp3 Dixdc1 Dkc1 Dkk2
Dkk4 Dlat Dlc1 Dld Dlec1 Dlg1 Dlg2 Dlg3 Dlg4 Dlg5 Dlgap1 Dlgap2 Dlgap5 Dlx1 Dmac1 Dmac2 Dmbt1 Dmbx1 Dmc1 Dmd Dmrt1 Dmrt2 Dmtn Dmxl2 Dna2
Dnaaf2 Dnah1 Dnah10 Dnah14 Dnah5 Dnah7b Dnah9 Dnai1 Dnai2 Dnai3 Dnai4 Dnai7 Dnaja1 Dnaja2 Dnaja3 Dnajb1 Dnajb4 Dnajb5 Dnajb6 Dnajc10 Dnajc11 Dnajc12 Dnajc13 Dnajc15 Dnajc16
Dnajc2 Dnajc21 Dnajc25 Dnajc27 Dnajc28 Dnajc30 Dnajc5 Dnajc6 Dnajc7 Dnali1 Dnase2a Dnd1 Dner Dnm2 Dnmbp Dnmt3a Doc2a Dock1 Dock10 Dock3 Dock5 Dock7 Dock8 Dohh Dok1
Dok2 Dok4 Dok6 Dok7 Dop1a Dpcd Dpf3 Dph3 Dph6 Dph7 Dpm1 Dpp3 Dpp6 Dpp9 Dppa5a Dpy19l1 Dpyd Dpysl3 Dpysl5 Dram1 Drap1 Draxin Drc10 Drc11l Drc3
Drc8 Drg1 Drg2 Drosha Dscam Dscaml1 Dsel Dsg1a Dsg2 Dsn1 Dst Dtd2 Dtna Dtnb Dtnbp1 Dtwd1 Dtx1 Dtymk Duox2 Dus1l Dusp1 Dusp12 Dusp13 Dusp2 Dusp22
Dusp28 Dusp3 Dusp5 Dusp9 Dux Dvl3 Dym Dync1h1 Dync1i1 Dync1i2 Dync2h1 Dync2i1 Dynll2 Dynlt1 Dynlt4 Dyrk1a Dyrk1b Dyrk2 Dysf Dzip1l Dzip3 E030030I06Rik E130114P18Rik E230025N22Rik E2f3
E2f7 E2f8 Ebf1 Ebf2 Ebf3 Ebf4 Ebi3 Ece1 Ece2 Ech1 Echdc2 Echdc3 Echs1 Eci1 Eci2 Eci3 Ecrg4 Ecsit Ect2 Ect2l Eda2r Edc4 Eddm13 Edem1 Edf1
Edil3 Edn2 Edrf1 Eea1 Eed Eef1a1 Eef1akmt2 Eef1akmt4 Eef1b2 Eef1d Eef2 Eef2k Eefsec Eeig1 Eeig2 Eepd1 Efcab11 Efcab12 Efcab3 Efcab7 Efcc1 Efemp2 Efhd1 Efna5 Efnb3
Efr3a Egf Egfem1 Egfl7 Egflam Egr1 Egr2 Ehbp1 Ehd1 Ehd3 Ehd4 Ehmt1 Ehmt2 Ei24 Eid2 Eif1 Eif1ad Eif1ad10 Eif2ak1 Eif2ak4 Eif2b3 Eif2b4 Eif3c Eif3g Eif3k
Eif4a1 Eif4a2 Eif4e Eif4e1b Eif4e2 Eif4enif1 Eif4g1 Eif4g2 Eif4g3 Eif4h Eif5 Eif5a Eif5a2 Eif6 Elac2 Elapor1 Elavl2 Elf1 Elf2 Elf3 Elf4 Elfn1 Elfn2 Elk4 Elmo1
Elmo2 Elmod3 Eln Eloa Elobl Elof1 Elovl5 Elovl6 Elp1 Elp2 Elp3 Elp4 Emb Emc10 Emc2 Emc3 Emc4 Emc8 Emc9 Emcn Eme2 Emg1 Emid1 Emilin1 Eml3
Eml6 Emp1 Emx2 En1 Enah Enc1 Endog Eng Eno1 Eno2 Eno3 Eno4 Enpep Enpp2 Enpp5 Enpp6 Entpd1 Entpd7 Entr1 Entrep2 Eogt Ep300 Epas1 Epb41 Epb41l1
Epb41l2 Epb41l3 Epb41l4b Epb41l5 Epcam Epg5 Epha10 Epha2 Epha4 Epha5 Epha7 Ephb4 Ephb6 Ephx3 Ephx4 Epn2 Epn3 Epo Eps8l1 Eps8l2 Eral1 Erbb2 Erbb3 Erbb4 Erc2
Ercc1 Ercc3 Ercc6l2 Ercc8 Erfe Erg Erg28 Ergic1 Ergic2 Erh Eri2 Erlin2 Erln Ermard Ermardl1 Ermardl2 Ern1 Ero1a Ero1b Erp27 Erp29 Errfi1 Esam Esco1 Esd
Esf1 Espn Esr1 Esrp2 Esrra Esrrb Ess2 Esyt2 Esyt3 Etaa1 Etf1 Etfa Etfb Etl4 Etnk2 Ets2 Etv1 Etv3 Etv4 Etv5 Eva1c Evc Evc2 Evi5 Evi5l
Evl Ewsr1 Exoc2 Exoc3 Exoc3l Exoc3l2 Exoc4 Exoc5 Exoc6b Exoc7 Exog Exosc3 Exosc4 Exosc7 Exph5 Ext1 Extl1 Extl2 Eya1 Eya4 Ezr F10 F11 F11r F2rl1
F2rl3 F8 F830045P16Rik F930017D23Rik Fa2h Faah Faap100 Fabp3 Fabp5 Fads1 Fads2 Fads6 Faf1 Fah Fahd2a Faim Fam107a Fam107b Fam110b Fam110d Fam114a1 Fam114a2 Fam120a Fam131b Fam131c
Fam135b Fam13b Fam13c Fam162a Fam163a Fam167a Fam168a Fam168b Fam169a Fam169b Fam171a1 Fam171a2 Fam171b Fam174a Fam174c Fam178b Fam184a Fam185a Fam193a Fam199x Fam20a Fam20b Fam216a Fam219a Fam219b
Fam222b Fam227b Fam229a Fam229b Fam234a Fam234b Fam240b Fam25a Fam32a Fam3b Fam43b Fam53b Fam53c Fam76b Fam78a Fam81a Fam89b Fam8a1 Fam90a1b Fam98c Fanca Fancc Fancd2 Fancd2os Fancf
Fanci Fancl Fancm Far1 Farp1 Fars2 Farsa Farsb Fasl Fastk Fastkd1 Fastkd5 Fat1 Fat3 Fat4 Faxc Faxdc2 Fbf1 Fblim1 Fbln7 Fbrs Fbxl12 Fbxl17 Fbxl18 Fbxl19
Fbxl2 Fbxl20 Fbxl3 Fbxl4 Fbxl5 Fbxl7 Fbxo10 Fbxo11 Fbxo15 Fbxo16 Fbxo17 Fbxo21 Fbxo22 Fbxo25 Fbxo27 Fbxo28 Fbxo30 Fbxo31 Fbxo33 Fbxo34 Fbxo36 Fbxo42 Fbxo44 Fbxo45 Fbxo46
Fbxo5 Fbxo6 Fbxo7 Fbxo8 Fbxo9 Fbxw11 Fbxw4 Fbxw7 Fbxw9 Fcamr Fcho2 Fchsd2 Fcor Fcrl5 Fcrla Fdps Fdx1 Fdx2 Fdxr Fem1a Fem1b Fer Fermt3 Fetub Fev
Fezf2 Ffar1 Ffar2 Ffar4 Fgd3 Fgd4 Fgd5 Fgd6 Fgf1 Fgf14 Fgf17 Fgf2 Fgf21 Fgf6 Fgf7 Fgf9 Fgfr1 Fgfr2 Fgfr4 Fgfrl1 Fggy Fgl1 Fgl2 Fh1 Fhad1
Fhdc1 Fhip1a Fhip1b Fhip2b Fhit Fhl1 Fhl2 Fhl3 Fhl5 Fhod1 Fign Filip1l Fimp1 Fip1l1 Fitm2 Fkbp14 Fkbp15 Fkbp1b Fkbp2 Fkbp4 Fkbp5 Fkbp6 Fkbp7 Fkbp8 Fkbp9
Fkrp Flad1 Flii Flna Flot2 Flt3 Flywch1 Fmc1 Fmn1 Fmo1 Fn3k Fnbp1 Fnbp1l Fnbp4 Fndc1 Fndc3b Fndc7 Fntb Folr1 Folr2 Fosl1 Fosl2 Foxa2 Foxf1 Foxg1
Foxh1 Foxj3 Foxk2 Foxl2 Foxm1 Foxn2 Foxn3 Foxn4 Foxp1 Foxp2 Foxp4 Foxr1 Foxred1 Foxred2 Fpgs Fpr-rs4 Fras1 Frat1 Frem2 Frem3 Frg1 Frg2f1 Frmd4a Frmd4b Frmd5
Frmpd1 Frmpd4 Frs2 Fry Fryl Fsbp Fscn1 Fscn3 Fshr Fstl3 Fstl4 Ftcd Ftl1 Ftsj1 Fubp3 Fuca2 Fundc1 Fuom Furin Fus Fut1 Fxr1 Fxr2 Fxyd1 Fxyd3
Fxyd4 Fyb1 Fyn Fyttd1 Fzd10 Fzd3 Fzd4 Fzd5 Fzd8 Fzd9 G2e3 G3bp1 G3bp2 G430095P16Rik Gaa Gab2 Gabarapl1 Gabbr1 Gabpa Gabpb1 Gabpb2 Gabra1 Gabra4 Gabrb1 Gabrb2
Gabrb3 Gabrg1 Gabrg2 Gabrr2 Gad1 Gad2 Gadd45g Gadd45gip1 Gadl1 Gal Galnt1 Galnt13 Galnt14 Galnt15 Galnt16 Galnt17 Galnt2 Galnt6 Galnt7 Galntl5 Galr3 Galt Gamt Ganc Gap43
Gapdh Gapdhs Garem2 Garin1a Garin3 Garin5a Garre1 Gas2 Gas2l1 Gas6 Gas7 Gask1a Gask1b Gata4 Gata5 Gata6 Gatad2a Gatad2b Gatb Gatm Gba2 Gbe1 Gbf1 Gbp11 Gbp5
Gbp7 Gc Gcat Gcc1 Gch1 Gck Gclc Gclm Gcm1 Gcnt2 Gcnt7 Gcsh Gdap1 Gdap1l1 Gdap2 Gde1 Gdf1 Gdf6 Gdf7 Gdf9 Gdi1 Gdi2 Gdpd2 Gem Gemin2
Gemin4 Gemin7 Gemin8 Gen1 Get1 Gfer Gfra1 Gfra3 Gga1 Gga3 Ggn Ggnbp1 Ggnbp2 Ggt1 Ggt5 Ggt6 Ggt7 Ggta1 Ghdc Ghr Ghrh Gid8 Gigyf2 Gimap3 Gin1
Gins2 Gipc1 Gipc2 Git1 Git2 Gja5 Gjb3 Gjb5 Gjb6 Gjc1 Gjc2 Gk Gkap1 Glb1l2 Glce Gldn Gli3 Glis2 Glis3 Glmn Glmp Glo1 Glp1r Glrp1 Glrx2
Glrx3 Gls Gls2 Glt1d1 Glt28d2 Glt8d1 Glt8d2 Glud1 Glul Gm10190 Gm10295 Gm10384 Gm10447 Gm10604 Gm10654 Gm10684 Gm10715 Gm10717 Gm10719 Gm10720 Gm10721 Gm10722 Gm10754 Gm10797 Gm10800
Gm10801 Gm10941 Gm11168 Gm11232 Gm11444 Gm11627 Gm11992 Gm12185 Gm12689 Gm12830 Gm12886 Gm13889 Gm14393 Gm14401 Gm14632 Gm15217 Gm1527 Gm15446 Gm15517 Gm15737 Gm16223 Gm16253 Gm17304 Gm17490 Gm17604
Gm17720 Gm2030 Gm20441 Gm20449 Gm20458 Gm20481 Gm20509 Gm20532 Gm20537 Gm20604 Gm20696 Gm21738 Gm21981 Gm21983 Gm21985 Gm2381 Gm26566 Gm26620 Gm27021 Gm28036 Gm28043 Gm28047 Gm29427 Gm2a Gm3411
Gm3604 Gm37240 Gm42957 Gm43191 Gm4491 Gm4707 Gm4792 Gm4924 Gm49486 Gm49948 Gm5148 Gm5168 Gm5475 Gm5627 Gm6121 Gm6569 Gm6871 Gm7008 Gm826 Gm8439 Gm867 Gm973 Gm9817 Gm9925 Gm9936
Gm9949 Gm9955 Gmeb1 Gmeb2 Gmfg Gmip Gmnn Gmpr2 Gnai1 Gnai2 Gnal Gnaq Gnas Gnb2 Gne Gng8 Gngt2 Gnl2 Gnpat Golga5 Golgb1 Golim4 Golm2 Golt1a Gosr1
Got1 Got2 Gp1bb Gp2 Gpaa1 Gpalpp1 Gpam Gpat4 Gpatch1 Gpatch2 Gpatch2l Gpbp1l1 Gpc1 Gpc6 Gpcpd1 Gpd1l Gpd2 Gpha2 Gphn Gpi1 Gpld1 Gpn3 Gpr107 Gpr12 Gpr155
Gpr157 Gpr158 Gpr161 Gpr19 Gpr20 Gpr3 Gpr35 Gpr37 Gpr37l1 Gpr45 Gpr68 Gpr85 Gprasp3 Gprc5a Gprin2 Gprin3 Gpsm1 Gpx4 Gramd1a Gramd1b Gramd2a Gramd4 Grap2 Grb10 Grb14
Grb2 Grcc10 Greb1 Grep1 Grhl1 Gria1 Grid1 Grid2 Grid2ip Grik1 Grik4 Grin1 Grin2a Grin2c Grin3a Grip1 Grip2 Grk2 Grk3 Grm1 Grm2 Grm4 Grm5 Grm7 Grm8
Grn Grtp1 Grwd1 Gsap Gsdma2 Gsdmd Gse1 Gsk3a Gsn Gspt1 Gsr Gss Gsta2 Gsta3 Gstk1 Gstm1 Gstm7 Gsto1 Gstp3 Gstt3 Gsx1 Gsx2 Gtf2a1l Gtf2a2 Gtf2b
Gtf2e1 Gtf2i Gtf2ird1 Gtf3c3 Gtf3c5 Gtpbp10 Gtpbp2 Gtpbp4 Gtpbp6 Gtpbp8 Gtsf1l Guca2a Gucd1 Gucy1a1 Gucy1a2 Gucy1b2 Gucy2c Guf1 Gulo Gulp1 Gusb Gxylt1 Gypa Gys1 Gzf1
Gzmb H13 H1f4 H1f8 H2-DMb1 H2-M1 H2-M5 H2ac1 H2ac11 H2ac12 H2ac13 H2ac15 H2ac20 H2ac22 H2ac23 H2ac25 H2ac4 H2ac6 H2ac7 H2ac8 H2az1 H2bc1 H2bc12 H2bc21 H2bc22
H2bc4 H2bc7 H3c2 H4c1 H6pd Hacd3 Hace1 Hacl1 Hacl2 Hadh Hadha Hadhb Hagh Hal Hamp2 Hand2 Hao1 Haus1 Haus5 Haus6 Haus8 Havcr2 Hax1 Hbp1 Hbs1l
Hc Hccs Hcfc1r1 Hcfc2 Hck Hcn1 Hcn2 Hcn3 Hcrt Hcrtr1 Hdac1 Hdac11 Hdac4 Hdac5 Hdac7 Hdac9 Hdc Hdgf Hdgfl1 Hdgfl2 Hdgfl3 Hdhd3 Hdhd5 Hdlbp Heatr3
Hebp2 Hectd1 Hectd2 Hectd4 Hecw2 Heg1 Helb Hells Helz2 Hemgn Hemk1 Hepacam Hepacam2 Herc1 Herc2 Herc3 Herc6 Herpud1 Hes1 Hes6 Hexb Hexim2 Heyl Hfe Hgfac
Hgh1 Hhip Hhipl2 Hibch Hic1 Hif1a Hinfp Hira Hist1h2ap Hivep1 Hivep2 Hjurp Hk1 Hk2 Hlcs Hlf Hmbox1 Hmces Hmcn1 Hmcn2 Hmg20a Hmg20b Hmga1 Hmga2 Hmgb1
Hmgb3 Hmgcs1 Hmgn2 Hmgxb4 Hmox1 Hmx3 Hnf1a Hnf1b Hnrnpa0 Hnrnpa3 Hnrnpab Hnrnpd Hnrnpdl Hnrnpf Hnrnph1 Hnrnph3 Hnrnpl Hnrnpm Hnrnpr Homer1 Homer2 Homer3 Hook1 Hopx Hormad1
Hormad2 Hoxa1 Hoxa10 Hoxa11 Hoxa5 Hoxa6 Hoxa7 Hoxb1 Hoxb4 Hoxc10 Hoxc5 Hoxc8 Hoxc9 Hoxd10 Hoxd8 Hoxd9 Hpca Hpcal1 Hpdl Hpgd Hpn Hps3 Hpse Hrh1 Hrh3
Hrob Hs3st1 Hs3st4 Hs3st5 Hs6st1 Hsbp1 Hsd17b10 Hsd17b11 Hsd17b13 Hsd17b14 Hsd3b3 Hsd3b5 Hsdl2 Hsfy2 Hsp90aa1 Hsp90ab1 Hsp90b1 Hspa12a Hspa13 Hspa1b Hspa4 Hspa5 Hspa8 Hspa9 Hspb1
Hspb2 Hspb6 Hspb7 Hspb8 Hspb9 Hspbap1 Hspe1 Htr1a Htr1b Htr1f Htr2b Htr4 Htr5a Htr7 Htra1 Hus1 Huwe1 Hvcn1 Hycc2 Hyou1 I0C0044D17Rik Iars1 Ibtk Ica1 Icam1
Icam4 Icam5 Ice1 Ice2 Id2 Id3 Idh1 Idh2 Ido1 Ido2 Ids Ier5 Ifi27 Ifi44 Ifih1 Ifit1bl1 Ifitm10 Ifitm2 Ifitm5 Ifitm7 Ifngr1 Ifnlr1 Ifrd1 Ift172 Ift20
Ift22 Ift27 Ift38 Ift46 Ift52 Ift56 Ift70a2 Ift70b Ift80 Ift88 Iftap Igdcc3 Igf1 Igf1r Igfals Igfbp2 Igfbp3 Igfbp4 Igfbp5 Ighmbp2 Ighv8-2 Igkv4-74 Iglj3 Iglj3p Igsf10
Igsf11 Igsf3 Igsf5 Igsf9 Igtp Ihh Ik Il10rb Il11ra1 Il12a Il12b Il15 Il15ra Il16 Il17a Il1r1 Il1rap Il1rapl1 Il20rb Il22ra1 Il23r Il2ra Il33 Il3ra Il6
Il6st Il7 Il9r Ildr1 Ilk Ilrun Impa2 Impdh1 Impdh2 Impg1 Ina Inava Ing1 Ing5 Inhbb Inhca Inip Inka1 Inka2 Inmt Ino80 Inpp1 Inpp4a Inpp4b Inpp5a
Inpp5d Inpp5j Inppl1 Insc Insig2 Insl3 Insm1 Insr Insyn1 Insyn2a Ints10 Ints12 Ints3 Ints8 Ints9 Invs Ip6k1 Ip6k2 Ip6k3 Ipmk Ipo11 Ipo7 Ippk Iqank1 Iqce
Iqck Iqcm Iqsec1 Irag1 Irag2 Irak2 Irak3 Irf2 Irf2bp2 Irf2bpl Irf3 Irf5 Irf6 Irf8 Irf9 Irgm1 Irgq Irx1 Irx2 Irx5 Irx6 Isca1 Iscu Isg20 Isl1
Islr2 Ism1 Ism2 Isoc2b Isx Isyna1 Itch Itga1 Itga10 Itga11 Itga2 Itga2b Itga3 Itga6 Itgal Itgam Itgav Itgax Itgb1bp1 Itgb3bp Itgb4 Itgb5 Itgb7 Itgb8 Itgbl1
Itih2 Itih3 Itih5 Itm2b Itpka Itpkc Itprid2 Itsn1 Itsn2 Ivd Izumo2 Jade1 Jade2 Jag1 Jak1 Jak2 Jak3 Jakmip1 Jaml Jarid2 Jdp2 Jkampl Jmjd1c Jmjd6 Jmjd8
Jmy Jph1 Jtb Junb Kank1 Kank2 Kank3 Kank4 Kansl1 Kansl3 Kap Kash5 Kat14 Kat6a Kat6b Kat7 Katnal2 Kazald1 Kbtbd11 Kbtbd4 Kbtbd7 Kcmf1 Kcna2 Kcna3 Kcna6
Kcnab1 Kcnab3 Kcnb1 Kcnb2 Kcnc1 Kcnc4 Kcnd2 Kcnd3 Kcne2 Kcnf1 Kcng1 Kcng4 Kcnh2 Kcnh3 Kcnh4 Kcnh7 Kcnh8 Kcnip2 Kcnip3 Kcnj11 Kcnj16 Kcnj2 Kcnj3 Kcnj6 Kcnk1
Kcnk10 Kcnk13 Kcnk3 Kcnk6 Kcnma1 Kcnmb2 Kcnn1 Kcnn2 Kcnq1 Kcnq2 Kcnq3 Kcnq5 Kcns3 Kcnt1 Kcnt2 Kcnv1 Kcp Kctd1 Kctd10 Kctd12b Kctd13 Kctd14 Kctd17 Kctd20 Kctd21
Kctd7 Kctd8 Kdf1 Kdg4 Kdm1a Kdm2b Kdm3a Kdm4a Kdm4c Kdm5a Kdm5b Kdm6a Kdm6b Kdm7a Kdr Keap1 Khdc1a Khdc3 Khdrbs2 Khdrbs3 Khk Kiaa1522 Kif13a Kif14 Kif15
Kif18b Kif1b Kif21a Kif21b Kif2a Kif2b Kif3a Kif5b Kif9 Kifbp Kifc1 Kifc3 Kifc5b Kin Kirrel1 Kirrel3 Kiss1 Kitl Kiz Klc1 Klc4 Klf13 Klf16 Klf3 Klf4
Klf7 Klf8 Klhdc10 Klhdc2 Klhdc4 Klhdc7a Klhl10 Klhl11 Klhl12 Klhl18 Klhl2 Klhl21 Klhl23 Klhl24 Klhl26 Klhl30 Klhl34 Klhl36 Klhl38 Klhl5 Klk1 Klk11 Klk13 Klk1b11 Klk1b22
Klk1b24 Klk1b4 Klk1b5 Klk7 Klrb1 Klrb1a Klrb1c Kmt2a Kmt2b Kmt2e Kmt5a Kmt5c Kndc1 Knl1 Knop1 Kntc1 Kpna1 Kpna2 Kpnb1 Kptn Kras Krcc1 Kri1 Krit1 Krr1
Krt10 Krt13 Krt222 Krt23 Krt4 Krt42 Krt79 Krt87 Krtap10-4 Krtap5-21 Krtcap2 Krtcap3 Krtdap Ksr2 Ktn1 Kxd1 Ky Kyat3 L3mbtl1 L3mbtl2 Lacc1 Lactb2 Lag3 Lair1 Lama1
Lama2 Lama3 Lama4 Lamb1 Lamb3 Lamc1 Lamc2 Lamc3 Lamtor2 Laptm4a Large1 Large2 Larp1 Larp1b Larp4 Lars2 Lasp1 Lat2 Lats2 Lbh Lbr Lcat Lclat1 Lcmt2 Lcn11
Lcn12 Lcn2 Lcn9 Lcorl Lcp2 Lctl Ldaf1 Ldb1 Ldb2 Ldha Ldhb Ldlrad2 Ldlrad3 Leap2 Leg1 Lemd3 Lenep Leng9 Leo1 Leprotl1 Letm2 Letmd1 Lfng Lgals1 Lgals12
Lgals3 Lgals7 Lgals9 Lgalsl Lgi2 Lgi3 Lgr6 Lhb Lhcgr Lhfpl2 Lhfpl4 Lhfpl5 Lhx1 Lhx2 Lhx3 Lhx5 Lhx9 Lias Lif Lifr Lig1 Lig3 Lig4 Lilrb4b Lim2
Lima1 Limch1 Limk1 Limk2 Lims1 Lin28a Lin52 Lin7b Lin9 Lingo1 Lingo2 Lipc Lipe Lipi Lipn Litaf Litafd Lix1l Llgl1 Llgl2 Lman1 Lman1l Lman2 Lmbr1 Lmbr1l
Lmbrd1 Lmf1 Lmln Lmna Lmnb1 Lmo2 Lmo4 Lmo7 Lnpep Lnpk Lnx1 Lonp2 Lonrf1 Lonrf2 Loxhd1 Loxl1 Loxl3 Loxl4 Lpar1 Lpar5 Lpcat1 Lpcat3 Lpgat1 Lpin1 Lpin3
Lpl Lpp Lrba Lrch1 Lrch4 Lrcol1 Lrfn3 Lrguk Lrig1 Lrig2 Lrig3 Lrmda Lrp1b Lrp2 Lrp2bp Lrp3 Lrp4 Lrp8 Lrpap1 Lrpprc Lrrc14 Lrrc14b Lrrc17 Lrrc2 Lrrc24
Lrrc26 Lrrc27 Lrrc28 Lrrc31 Lrrc32 Lrrc34 Lrrc36 Lrrc37 Lrrc38 Lrrc4 Lrrc40 Lrrc41 Lrrc49 Lrrc4c Lrrc52 Lrrc58 Lrrc59 Lrrc61 Lrrc74b Lrrc75b Lrrc8b Lrrc8d Lrrc8e Lrrc9 Lrriq4
Lrrk1 Lrrn3 Lrrtm4 Lrsam1 Lsamp Lsm1 Lsm10 Lsm11 Lsm14a Lsm14b Lsm5 Lsm7 Lsp1 Lss Lst1 Ltbp1 Ltbp2 Ltbp4 Luc7l Luc7l2 Lurap1l Luzp1 Luzp2 Ly6e Ly6g5c
Ly6g6c Ly6g6e Ly6g6f Ly75 Lyg1 Lyn Lynx1 Lypd6b Lyrm1 Lysmd2 Lyst Lyz3 Lyzl1 Lyzl6 Lzic Lztr1 Lzts1 Lzts3 Mab21l3 Macf1 Macrod2 Macroh2a1 Mad1l1 Mad2l1 Mad2l2
Madd Maea Mael Maf Maff Mafk Mag Mageb1 Mageb16 Mageb2 Maged1 Magi1 Magi2 Magi3 Magt1 Maip1 Majin Mal Mal2 Mall Malt1 Mamdc4 Maml1 Mamstr Man1a2
Man2a1 Man2b2 Man2c1 Manba Manf Mansc1 Map1a Map2 Map2k2 Map2k3 Map2k6 Map2k7 Map3k10 Map3k12 Map3k20 Map3k21 Map3k4 Map3k5 Map3k7 Map3k9 Map4 Map4k1 Map4k2 Map4k4 Map4k5
Map6 Map7d1 Map9 Mapda Mapk1 Mapk10 Mapk14 Mapk3 Mapk6 Mapk8 Mapk8ip2 Mapk8ip3 Mapkapk3 Mapkapk5 Mapre2 Mapre3 Mapt Marchf1 Marchf11 Marchf2 Marchf3 Marf1 Mark2 Mark3 Marveld3
Mas1 Maskbp3 Masp1 Mast1 Mast2 Mast4 Mat2a Mat2b Matk Matn1 Matn4 Matr3 Mbd3 Mbd5 Mblac1 Mbnl1 Mbnl2 Mboat1 Mboat2 Mboat7 Mbtd1 Mc2r Mcam Mcc Mccc2
Mcemp1 Mcf2l Mcl1 Mcm10 Mcm3 Mcm6 Mcm7 Mcm8 Mcmbp Mcoln1 Mcoln3 Mcph1 Mcpt8 Mcrip2 Mcrs1 Mctp1 Mctp2 Mcu Mcub Mdc1 Mdfic Mdga1 Mdga2 Mdk Mdm2
Mdm4 Me3 Meak7 Mecom Med12 Med12l Med13 Med13l Med19 Med26 Med27 Med28 Med30 Med31 Med7 Mef2c Mef2d Megf10 Megf11 Megf8 Megf9 Mei1 Mei4 Meiob Meis1
